Organism: Homo sapiens
Source: ChEA3 tissue library, breast
Content: genes co-expressed with the factor in samples of this tissue

Co-expressed genes (300):
RP11-956J14.2 ZXDB TRBV12-3 HNRNPA3P7 RPS3P7 RP11-941H19.1 OR8A2P HNRNPA1P35 RP11-49K24.5 RP11-3L10.3 RP11-408E5.6 RP11-137P24.5 HNRNPA1P20 MTND4LP24 RP11-679I18.4 AC018717.2 CFAP144P2 CTC-479C5.6 RP11-173E2.1 RP11-97O12.3 RP11-405F3.2 HDGFL1 RP11-419L9.1 IHH OR4C1P
MBD3L4 RPSAP57 FAM25EP KHDC1P1 ATP6V0E1P2 XTBD1P2 ZNF861P MLNR TAAR6 OR10C1 HNRNPA1P2 LYZL1 MTCO1P35 OR6D1P CEACAMP6 A3GALT2 HNRNPLP1 UGT1A2P OR5AU1 RBAK-RBAKDN FBLL1 RP11-710E1.1 PITX2 HES3 OR10AD1
GSTA10P LIN9 OR5P3 OR7E66P OR7E104P AC023908.1 GSX2 PROP1 PRAMEF8 LONRF2P2 FAM90A11 ZIC3 MAGEB18 RPL5P7 RP11-18B16.1 PNMA6A FAM181A BHLHA9 RP4-631H13.5 MBD3L3 UCN3 PSMC1P4 OR10R3P SLC32A1 RP3-465N24.5
GPX5 GDF6 HNRNPA1P4 ZNHIT1P1 RP1-292L20.2 OR4C49P SLC25A45 PRSS3P3 CRTC2 NUTF2P8 XXBAC-B33L19.15 CH17-184J24.1 CDK7P1 RP11-790I12.6 AC007394.3 AE000658.25 INO80B RP11-22C11.1 RPL12P10 ADAM20P3 SHISA6 KRT8P43 OR1N2 OR8A3P RP11-64K12.1
OR56A3 RP11-107G24.3 OR6C1 OR6E1P AC094019.4 OR7E83P CRIPTOP5 RP11-812D23.1 SMPD4P2 NACAP7 U40455.1 CDIPT DUS2 RP11-693J15.3 RP11-10G12.2 RP11-53I6.1 OR2L5 IQCC HNRNPA1P51 RP11-64C12.3 KIF5A RP11-851M3.1 RP11-565J7.1 HHATL MRGPRE
RP11-500M8.6 OR7E41P OR5M2P RPSAP14 VDR THAP12P9 AC011406.2 TPO TRIM62 OR8B9P SPATA31A1 RP11-5A11.1 RP11-288K12.1 OR4A1P SYNDIG1 RPSAP2 SPCS2P3 RP11-158I3.1 MYH7B RP11-163O19.8 RP11-19N8.2 C6orf47 RP11-568J23.1 RP11-411B10.8 IGKV1OR-2
MTND1P28 GIT2 SLC6A13 IFNA7 PRAMEF6 OR52M1 NXF3 CYP11B1 AP000361.2 CTRB1 TGIF2P1 TSLIG2 BNIP3P39 ATP2A3 PRAMEF22 RP5-994D16.12 CTD-2224J9.8 SNX6P1 RBM22P6 AC006483.5 CRNN MIA-RAB4B FKBP4P6 TUBBP1 GUSBP4
GAPDHP26 RPRML CTB-88F18.2 MTND2P14 SUMO2P14 RP11-253E3.1 SYNDIG1L MSANTD2P1 GPR31 U82695.5 AP000357.4 CACNG7 CACNG2 C8G TLR12P TMEM178A LRFN2 RP11-388K12.3 GNB3 HOXA2 GRM6 PPP1R14D PRAMEF18 AC004159.1 SPATA31A3
ZNF589 ST8SIA3 DNM1P31 USP17L13 EID2B AC009120.8 GFI1 HERC3 RP1-168P16.3 RPL3P7 RP11-190C22.1 TUBB8P4 C1QTNF2 RP11-77K12.1 OR8B6P ZNF721 RP11-136H13.2 RNASE9 RPSAP4 B3GAT2 ATXN7L3 GLS2 OFD1P15Y MYL6P4 RP4-635A23.3
RP11-403I13.4 PIGHP1 ZNF807P RP11-574F21.3 RPSAP18 RP11-747H12.5 CTC-250P20.2 OR8B7P FAM90A26 SPMIP3 RPSAP42 ADORA3 SNAP91 FAM32BP RP1-13D10.3 RP11-435F17.3 SDR9C7 SNAP23P1 RP11-24C14.1 IGKV1OR9-2 DNAH10 RPL17P2 EIF4EP4 ZIC4 RP11-89K11.1
PRAMEF5 SPEG PHEX TEKT2 ZNF735 PP2D1 RP11-1H8.4 NCAPH2 DCAF12L2 ZNF750 PHF5AP1 RPL9P25 TRBV7-9 F11R HNRNPA1P34 COX4I1P2 RPL21P11 HOXA9 SSTR3 MUS81 RP11-690I21.3 NOXRED1 RPL17P44 PSMD4P1 RPSAP74
TMEM222 SLC45A4 SFT2D3 TPT1P7 IGKV3D-31 RP11-226L15.1 RP11-290D2.5 NECAP1 THEM7P GZMH OR7C1 ANKRD34A CTD-2102P23.1 RP11-255H23.2 FTLP1 HLA-H RP11-635N19.2 ACTR3BP3 VN1R46P RP11-325L12.5 GJA10 TMEM221 NPHS1 MTND5P15 DDX59

Transcription factor: ZXDA (zinc finger X-linked duplicated A)
